Organism: Mus musculus
Source: Gene Ontology annotations
Aspect: molecular function
Evidence codes: IBA biological aspect of ancestor; IDA direct assay; IEA electronic annotation; IMP mutant phenotype; ISO sequence orthology

Genes annotated directly (1):
- Hibch: enables, IMP (part of L-valine catabolic process) PMID:26950361; IDA PMID:7527207; IEA; IBA; 1 more

GO term: 3-hydroxyisobutyryl-CoA hydrolase activity
Catalysis of the reaction: 3-hydroxy-2-methylpropanoyl-CoA + H2O = CoA + 3-hydroxy-2-methylpropanoate.
Identifier: GO:0003860
Parent terms: is a short-chain fatty acyl-CoA hydrolase activity
